# ubiquitin conjugating enzyme binding

Organism: Homo sapiens
Source: Harmonizome dataset GO Molecular Function Annotations 2015
Set type: molecular function

Interacting selectively and non-covalently with a ubiquitin conjugating enzyme, any of the E2 proteins. (Gene Ontology, GO_0031624)

Genes (11):
FOXL2, GRIK2, MARCHF6, PPARA, PRKN, RASD2, RNF180, SIAH2, TOLLIP, TRAF6, ZMYM2

Link: http://amigo.geneontology.org/amigo/term/GO:0031624
